Organism: Homo sapiens
Source: Probes & Drugs

Targets (4):
- RORC (RAR related orphan receptor C): biochemical pActivity 4.45
- MAPT (microtubule associated protein tau): biochemical pActivity 4.75
- NPC1 (NPC intracellular cholesterol transporter 1): biochemical pActivity 6.2
- RAB9A (RAB9A, member RAS oncogene family): biochemical pActivity 6.45

Compound: PD233818
